# tRNA seleno-modification (GO:0070329)

Organism: Drosophila melanogaster
Source: FlyEnrichr library GO Biological Process GeneRIF Predicted zscore
Set type: genes predicted for the term from their co-expression with genes already linked to it

Genes (16):
Naa15-16, vig2, bsf, PolG1, Ns1, Marcal1, PolH, Prat, pds5, Nup154, CycD, msk, rig, Sym, Nap1, krimp
